Organism: Mus musculus
Source: miEAA, miRBase Seed family mature

microRNAs (1):
- mmu-miR-7034-3p

microRNA set: UGGCCUU
